# Mammary Analogue Secretory Carcinoma

Organism: Homo sapiens
Source: Enrichr library DisGeNET
Set type: genes associated with a disease
Resource: https://www.disgenet.org

Genes (15):
- IL6 (interleukin 6)
- UVRAG (UV radiation resistance associated)
- NTRK3 (neurotrophic receptor tyrosine kinase 3)
- S100B (S100 calcium binding protein B)
- PLIN2 (perilipin 2)
- CKAP4 (cytoskeleton associated protein 4)
- ANO1 (anoctamin 1)
- STAT5A (signal transducer and activator of transcription 5A)
- VIM (vimentin)
- S100A1 (S100 calcium binding protein A1)
- TP63 (tumor protein p63)
- ETV6 (ETS variant transcription factor 6)
- RPE65 (retinoid isomerohydrolase RPE65)
- CD6 (CD6 molecule)
- STAT5B (signal transducer and activator of transcription 5B)
